# CKB1

Organism: Saccharomyces cerevisiae
Source: YeastEnrichr library PPI Hubs BioGRID 2018
Set type: interaction partners of the named gene

Genes (80):
CKA1, CSE4, KNS1, UTP22, TOP2, SVF1, CAB3, SMT3, RIO1, CHD1, BFR1, SDS3, BRF1, RPG1, KIN1, HHF1, SPT5, RRP36, POB3, HOT1, SPT6, NIP1, STE20, HSP82, RHO3,
MIF2, SSN3, NOP2, ART5, RIO2, HTA2, HTA1, PTC2, SPT15, ELF1, ESF1, SCH9, YTA7, HTB1, CTR9, UTP18, UBP3, CKB2, ATG32, HHT2, SEC31, HHF2, BDF1, SPS1, HRK1,
CKA2, SPT4, DSN1, HTB2, SIN3, SPT2, SSB2, PSH1, CRM1, GIS2, APL5, IFH1, YCF1, PRT1, SAK1, MCK1, ORC1, ABF1, HSF1, SPT23, CDC73, FKH1, BEM2, SPT16, RAD53,
MIS1, SNF4, PSR2, SWE1, BRE5
